Organism: Gallus gallus
Source: miRDB v6.0
Method: targets predicted by MirTarget, scored from 50 to 100; a score above 80 is most likely real

Predicted targets, score 80 to 90 (55):
- EPHA7 (EPH receptor A7)
- FILIP1L (filamin A interacting protein 1 like)
- WDR89 (WD repeat domain 89)
- MMP23A (matrix metallopeptidase 23A (pseudogene))
- SFXN2 (sideroflexin 2)
- PXDC1 (PX domain containing 1)
- SERINC5 (serine incorporator 5)
- MFAP3 (microfibrillar associated protein 3)
- TBCA (tubulin folding cofactor A)
- BAG4 (BAG cochaperone 4)
- IFFO2 (intermediate filament family orphan 2)
- LCA5L (lebercilin LCA5 like)
- KIAA0319L (KIAA0319 like)
- ENO4 (enolase family member 4)
- SRD5A1 (steroid-5-alpha-reductase, alpha polypeptide 1 (3-oxo-5 alpha-steroid delta 4-dehydrogenase alpha 1))
- HAL (histidine ammonia-lyase)
- ADAT1 (adenosine deaminase, tRNA specific 1)
- TNFRSF8 (TNF receptor superfamily member 8)
- ADAMTS17 (ADAM metallopeptidase with thrombospondin type 1 motif 17)
- DDX49 (DEAD-box helicase 49)
- KIF16B (kinesin family member 16B)
- GAMT (guanidinoacetate N-methyltransferase)
- FOXQ1 (forkhead box Q1)
- SPSB1 (splA/ryanodine receptor domain and SOCS box containing 1)
- RBM23 (RNA binding motif protein 23)
- NDFIP2 (Nedd4 family interacting protein 2)
- BPIFB3 (BPI fold containing family B member 3)
- HOXA9 (homeobox A9)
- XKR6 (XK related 6)
- GLYR1 (glyoxylate reductase 1 homolog)
- SLC35E4 (solute carrier family 35 member E4)
- TMEM200A (transmembrane protein 200A)
- PEX5L (peroxisomal biogenesis factor 5 like)
- KSR1 (kinase suppressor of ras 1)
- C2CD2 (C2 calcium dependent domain containing 2)
- KIF3B (kinesin family member 3B)
- PTBP1 (polypyrimidine tract binding protein 1)
- HEG1 (heart development protein with EGF like domains 1)
- TGDS (TDP-glucose 4,6-dehydratase)
- IGDCC3 (immunoglobulin superfamily DCC subclass member 3)
- GPR107 (G protein-coupled receptor 107)
- ZDHHC1 (zinc finger DHHC-type containing 1)
- VEGFRKDRL (vascular endothelial growth factor receptor kdr-like)
- RNF150 (ring finger protein 150)
- DMRT1 (doublesex and mab-3 related transcription factor 1)
- SACK1B (scaffolding CK1 anchoring protein B)
- CD151 (CD151 molecule)
- PPP1R17 (protein phosphatase 1 regulatory subunit 17)
- AXIN2 (axin 2)
- FAM65C (family with sequence similarity 65 member C)
- BACE1 (beta-secretase 1)
- TEX9 (testis expressed 9)
- ARHGEF18 (Rho guanine nucleotide exchange factor 18)
- RTN4RL1 (reticulon 4 receptor like 1)
- MAP2 (microtubule associated protein 2)

Predicted targets, score 90 to 100 (22):
- AKAP11 (A-kinase anchoring protein 11)
- BCL2 (BCL2 apoptosis regulator)
- CCDC117 (coiled-coil domain containing 117)
- CNOT6 (CCR4-NOT transcription complex subunit 6)
- COL4A3 (collagen type IV alpha 3 chain)
- EXOC5 (exocyst complex component 5)
- GGNBP2 (gametogenetin binding protein 2)
- GPM6B (glycoprotein M6B)
- HVCN1 (hydrogen voltage gated channel 1)
- ITPR2 (inositol 1,4,5-trisphosphate receptor type 2)
- KLHL18 (kelch like family member 18)
- L3MBTL4 (l(3)mbt-like 4 (Drosophila))
- LEMD2 (LEM domain containing 2)
- LOC107055072 (uncharacterized LOC107055072)
- NDUFV3 (NADH:ubiquinone oxidoreductase subunit V3)
- NSUN3 (NOP2/Sun RNA methyltransferase family member 3)
- RAD51B (RAD51 paralog B)
- RAP1B (RAP1B, member of RAS oncogene family)
- RSBN1L (round spermatid basic protein 1 like)
- TCP11L1 (t-complex 11 like 1)
- THAP1 (THAP domain containing 1)
- TIPRL (TOR signaling pathway regulator)

Transcript models since retired from RefSeq, score 80 or more (44):
- XM_004937316
- XM_004944097
- XM_015273483
- XM_015273494
- XM_015273498
- XM_015273502
- XM_015273507
- XM_015273517
- XM_015273523
- XM_015274715
- XM_015275348
- XM_015275351
- XM_015278509
- XM_015281090
- XM_015281092
- XM_015287498
- XM_015292610
- XM_015293052
- XM_015293053
- XM_015293054
- XM_015294575
- XM_015294576
- XM_015296491
- XM_015296492
- XM_015296493
- XM_015296494
- XM_015296495
- XM_015296496
- XM_015296498
- XM_015296502
- XM_015296504
- XM_015296505
- XM_015296507
- XM_015296508
- XM_015296512
- XM_015296514
- XM_015296814
- XM_015296816
- XM_015296817
- XM_015297746
- XM_015301285
- XM_015301293
- XM_015301299
- XM_421281

microRNA: gga-miR-757
